# regulation of artery smooth muscle contraction

Organism: Canis lupus familiaris
Source: Gene Ontology annotations
Aspect: biological process
Evidence codes: IEA electronic annotation

Any process that modulates the frequency, rate or extent of artery smooth muscle contraction.

Genes annotated directly (1):
- CALHM5 (calcium homeostasis modulator family member 5): involved in, IEA

Identifier: GO:1905654
Parent terms: is a regulation of vascular associated smooth muscle contraction
Regulates: regulates artery smooth muscle contraction
